oocyte/zygote/embryo maturation arrest 3
Homo sapiens, Rat Genome Database disease ontology annotations

An oocyte/zygote/embryo maturation arrest that is characterized by infertility, caused by absence of the zona pellucida that results in degeneration of oocytes and 'empty follicle syndrome' on in vitro fertilization procedures and that has material basis in heterozygous mutation in the ZP3 gene on chromosome 7q11.23.

Identifier: DOID:0061305
Synonyms: empty follicle syndrome; oocyte maturation defect 3; OOMD3; OZEMA3; ZP3-related condition
Parent terms: is a autosomal dominant disease; is a oocyte/zygote/embryo maturation arrest; is a Female Infertility
Evidence codes: IAGP association of genotype and phenotype

Genes annotated directly (2):
- ZP1 (zona pellucida glycoprotein 1): IAGP from ClinVar PMID:25741868
- ZP3 (zona pellucida glycoprotein 3): IAGP from ClinVar; IAGP from OMIM; IAGP from ClinVar PMID:25741868; 1 more
